mmu-miR-376b-3p
Mus musculus, Enrichr library miRTarBase 2017

Set type: experimentally supported targets of a microRNA
Resource: http://mirtarbase.mbc.nctu.edu.tw/

Genes (13):
- Arid3a (AT-rich interaction domain 3A)
- Ccr2 (C-C motif chemokine receptor 2)
- Crebzf (CREB/ATF bZIP transcription factor)
- Dele1 (DAP3 binding cell death enhancer 1)
- Fhip2b (FHF complex subunit HOOK interacting protein 2B)
- Hoxd10 (homeobox D10)
- Morf4l1 (mortality factor 4 like 1)
- Nfkbiz (nuclear factor of kappa light polypeptide gene enhancer in B cells inhibitor, zeta)
- Pabpc5 (poly(A) binding protein, cytoplasmic 5)
- Pkib (protein kinase inhibitor beta, cAMP dependent, testis specific)
- Stat3 (signal transducer and activator of transcription 3)
- Zfp62 (zinc finger protein 62)
- ZNF3
